# nephronophthisis 20

Organism: Xenopus tropicalis
Source: Alliance of Genome Resources disease annotations
Evidence codes: IEA electronic annotation

A nephronophthisis that has material basis in homozygous or compound heterozygous mutation in the MAPKBP1 gene on chromosome 15q15.

Associated genes (1):
- mapkbp1 (mitogen-activated protein kinase binding protein 1): implicated via orthology, IEA based on MAPKBP1 (Hsa)

Identifier: DOID:0111127
Synonyms: MAPKBP1-RELATED CONDITION; NPHP20
Parent terms: is a nephronophthisis
